KRT39 (Homo sapiens): relations recorded in curated interaction databases

KRT39 interacts with ACTN3 (BioGRID) [PMID 33961781]; ANKS1A (BioGRID) [PMID 32296183]; ARMC7 (IntAct/BioGRID) [PMID 32296183]; ATP2A1 (BioGRID) [PMID 33961781]; BEX2 (IntAct/BioGRID) [PMID 32296183]; C1orf216 (IntAct/BioGRID) [PMID 32296183]; CCDC196 (IntAct/BioGRID) [PMID 32296183]; CLCNKA (IntAct/BioGRID) [PMID 32296183]; CLTCL1 (BioGRID) [PMID 33961781]; DDX24 (BioGRID) [PMID 35864588]; EFHD1 (BioGRID) [PMID 33961781]; FAAP100 (BioGRID) [PMID 33961781]; FAM110A (IntAct/BioGRID) [PMID 32296183]; GAPDH (IntAct/BioGRID) [PMID 30021884]; GFAP (IntAct/BioGRID) [PMID 32296183]; HGS (IntAct/BioGRID) [PMID 32296183]; IGFN1 (IntAct/BioGRID) [PMID 32296183]; INA (BioGRID) [PMID 33961781]; KDM1A (IntAct/BioGRID) [PMID 32296183]; KLC4 (BioGRID) [PMID 33961781]; KLHL38 (IntAct/BioGRID) [PMID 32296183]; KRT1 (IntAct/BioGRID) [PMID 32296183]; KRT3 (IntAct/BioGRID) [PMID 32296183]; KRT6B (IntAct/BioGRID) [PMID 32296183]; KRT74 (IntAct/BioGRID) [PMID 32296183].
KRT39 interacts with KRT76 (IntAct/BioGRID) [PMID 32296183]; KRT78 (IntAct/BioGRID) [PMID 32296183]; KRT81 (IntAct/BioGRID) [PMID 32296183]; KRT83 (IntAct/BioGRID) [PMID 32296183]; KRT85 (IntAct/BioGRID) [PMID 32296183]; KRT86 (IntAct/BioGRID) [PMID 32296183]; LMO4 (IntAct/BioGRID) [PMID 32296183]; MYH7B (BioGRID) [PMID 33961781]; NDC80 (BioGRID) [PMID 33961781]; NEFM (BioGRID) [PMID 33961781]; NUF2 (BioGRID) [PMID 33961781]; OFD1 (BioGRID) [PMID 33961781]; PLEC (BioGRID) [PMID 33961781]; PPL (IntAct/BioGRID) [PMID 32296183]; PRKN (BioGRID) [PMID 35256949]; PRPF18 (IntAct/BioGRID) [PMID 32296183]; PTEN (BioGRID) [PMID 30631154]; SCNM1 (IntAct/BioGRID) [PMID 32296183]; SHC3 (IntAct/BioGRID) [PMID 32296183]; SLC25A31 (BioGRID) [PMID 33961781]; SMARCE1 (IntAct/BioGRID) [PMID 32296183]; TEDC1 (BioGRID) [PMID 33961781]; TGM7 (IntAct/BioGRID) [PMID 32296183]; TRIM24 (BioGRID) [PMID 33961781]; TRIM33 (BioGRID) [PMID 33961781].
KRT39 interacts with TRIP6 (BioGRID) [PMID 33961781]; TUBA3C (BioGRID) [PMID 33961781]; TUBA8 (BioGRID) [PMID 33961781]; TXLNB (IntAct/BioGRID) [PMID 32296183]; UBASH3A (IntAct/BioGRID) [PMID 32296183]; VPS9D1 (IntAct/BioGRID) [PMID 32296183]; ZNF417 (IntAct/BioGRID) [PMID 32296183].